GO term: GABAergic neuron differentiation
Species: Mus musculus
Database: Gene Ontology annotations
Description: The process in which a neuroblast acquires the specialized structural and functional features of a GABAergic neuron.
Identifier: GO:0097154
Parent terms: is a neuron differentiation
Child terms with annotated genes: cerebellar Purkinje cell differentiation (18); striatal medium spiny neuron differentiation (4); GABAergic neuron differentiation in basal ganglia (1); cerebral cortex GABAergic interneuron differentiation (12)
Aspect: biological process
Evidence codes: IEA electronic annotation; IMP mutant phenotype; ISO sequence orthology

Genes annotated directly (4):
- Prdm13 (PR domain containing 13): involved in, IMP PMID:34730112
- Inhba (inhibin beta-A): involved in, IEA; ISO
- Ulk4 (unc-51-like kinase 4): acts upstream of or within, IMP (occurs in hippocampus) PMID:29391390; IMP (occurs in basolateral amygdaloid nucleus) PMID:29391390
- Gata2 (GATA binding protein 2): acts upstream of or within, IMP (occurs in diencephalon) PMID:22991444

Further genes annotated to more specific terms (34):
- Lhx6 (LIM homeobox protein 6)
- Drd1 (dopamine receptor D1)
- Dlx2 (distal-less homeobox 2)
- Rac1 (Rac family small GTPase 1)
- Cacna1a (calcium channel, voltage-dependent, P/Q type, alpha 1A subunit)
- Slc25a46 (solute carrier family 25, member 46)
- Ttll1 (tubulin tyrosine ligase-like 1)
- Drd2 (dopamine receptor D2)
- Agtpbp1 (ATP/GTP binding protein 1)
- Lhx1 (LIM homeobox protein 1)
- Arx (aristaless related homeobox)
- Atp7a (ATPase, copper transporting, alpha polypeptide)
- Cend1 (cell cycle exit and neuronal differentiation 1)
- Faim2 (Fas apoptotic inhibitory molecule 2)
- Ldb1 (LIM domain binding 1)
- Nkx2-1 (NK2 homeobox 1)
- Bcl11b (B cell leukemia/lymphoma 11B)
- Helt (helt bHLH transcription factor)
- Ascl1 (achaete-scute family bHLH transcription factor 1)
- Cntn2 (contactin 2)
- Psap (prosaposin)
- Lhx5 (LIM homeobox protein 5)
- Fezf2 (Fez family zinc finger 2)
- Atp2b2 (ATPase, Ca++ transporting, plasma membrane 2)
- Atxn2 (ataxin 2)
- Shank3 (SH3 and multiple ankyrin repeat domains 3)
- Ttc21b (tetratricopeptide repeat domain 21B)
- Skor2 (SKI family transcriptional corepressor 2)
- Herc1 (HECT and RLD domain containing E3 ubiquitin protein ligase family member 1)
- Zswim6 (zinc finger SWIM-type containing 6)
- Foxp2 (forkhead box P2)
- Rora (RAR-related orphan receptor alpha)
- Rac3 (Rac family small GTPase 3)
- Dlx1 (distal-less homeobox 1)
